# response to cytokine

Organism: Homo sapiens
Source: Harmonizome dataset GO Biological Process Annotations 2025
Set type: biological process
Association: gene-biological process associations from curated gene annotations
Measurement: association by literature curation

Any process that results in a change in state or activity of a cell or an organism (in terms of movement, secretion, enzyme production, gene expression, etc.) as a result of a cytokine stimulus. (Gene Ontology, GO_0034097)

Genes (124):
GCH1, POU4F1, ADAM9, ADIPOQ, KYNU, CASP8, MYD88, ALDH1A2, ADAR, LDLRAP1, LAMP3, SELENOP, HCLS1, CSF1R, KHSRP, CASP3, TNFRSF11A, LIFR, STAT1, DDOST, MAPKAPK3, CRNN, FOXH1, SNCA, SELL,
SRF, TIMP1, IRAK2, IL23R, AKAP6, DNAJA3, JAK3, TRAF6, IL6ST, REL, RIPK1, CXCR4, EIF2AK2, SHFL, KLHL20, IL1R1, SLC22A5, IFITM2, LEF1, MEFV, APP, RELA, SMPD1, SPHK1, IL6R,
TIMP3, PLSCR1, ASAH2, MMP12, PID1, ADAM10, TRIM56, XAF1, IFNAR2, SP100, PML, POU4F2, IGBP1, CHI3L1, TAF9, CYP27B1, IFITM3, DPYSL3, TIMP2, SLC11A1, AFF3, HAX1, CITED1, SRC, PRKCA,
IFNLR1, NUB1, SETD2, BCL2L1, CSF3, RHOA, NFAT5, MX2, IFITM1, SERPINA3, FLT3, TRIM32, RELB, TLE5, IKBKE, BST2, IL1B, MAP4K3, TMEM102, UBD, OSMR, CIITA, CALCOCO2, TRIM21, MAPKAPK2,
LGALS9, SHMT2, MCL1, TIMP4, ISG15, MX1, BCL2, YTHDC2, CD74, IRAK1, MAP2K7, CCR7, STAT4, CD274, COL3A1, CDK9, HDAC4, CH25H, IRAK3, SELE, CXCL16, ITIH4, FOXA2, JAK2

Link: http://amigo.geneontology.org/amigo/term/GO:0034097
